Exc L2 Linc00507 Atp7B (id:194)
Homo sapiens, Enrichr library HuBMAP ASCT plus B augmented w RNAseq Coexpression

Set type: marker genes of a cell type
Resource: https://hubmapconsortium.github.io/ccf-asct-reporter/

Genes (98):
SLC38A11, EIF4E3, SUSD4, ZNF204P, SORBS1, PCK1, ACACB, PAIP2B, PLCL1, DOCK9, FAM153A, EPHX2, USP53, KLKB1, SERINC1, SPON1, AKTIP, SNPH, AMIGO1, PURA, ACVR1C, EPHA4, TC2N, RORA, PRKACB,
GPRIN3, ADD3, SGCD, GPRASP1, OTUD7A, FGF9, UGT8, ABCD2, CDC14B, C4orf50, HOOK1, CHRM3, KLF12, KLHL34, RCAN2, CACNA1I, ABCB1, SOWAHA, PDE4DIP, ACSL6, FBXO3, TNIK, CCSER2, PIK3R1, SLC4A10,
GOLGA7B, RUNDC3B, NR1D2, KIAA0408, CALM1, KCNA2, CAMK4, SLC4A4, ABCA5, GABRG1, PTPN4, AXIN2, PRKG2, PLIN1, RASGRF2, RNF157, KRT222, VIPR1, IGIP, ERMN, MICU3, HLF, CLIC5, NELL2, LOC105377209,
RBM11, DNAJB14, BEX5, STAT4, TENM1, KIF5C, TGFBR3, SLC2A13, TTC39B, GCNT4, PLEKHA1, FAM184A, KLHL32, NAP1L2, GNAO1, MAF, SYTL2, NR3C2, HPCAL4, ENPP5, SH3BGRL2, BTBD8, CYP2J2
